Organism: Mus musculus
Source: Gene Ontology annotations
Aspect: molecular function
Evidence codes: IBA biological aspect of ancestor; IDA direct assay; IEA electronic annotation; IMP mutant phenotype; ISO sequence orthology; ISS sequence or structural similarity

Genes annotated directly (1):
- Agmo: enables, IDA (occurs in endoplasmic reticulum membrane) PMID:20643956; IMP PMID:25675482; IMP PMID:33726865; IMP (part of triglyceride biosynthetic process) PMID:35537527; 4 more

GO term: glyceryl-ether monooxygenase activity
Catalysis of the reaction: 1-alkyl-sn-glycerol + O2 + (tetrahydrobiopterin/tetrahydropteridine) = 1-hydroxyalkyl-sn-glycerol + H2O + (dihydrobiopterin/dihydropteridine).
Identifier: GO:0050479
Parent terms: is a oxidoreductase activity, acting on paired donors, with incorporation or reduction of molecular oxygen, reduced pteridine as one donor, and incorporation of one atom of oxygen
